Organism: Nakaseomyces glabratus CBS 138
Source: Gene Ontology annotations
Aspect: cellular component
Evidence codes: IEA electronic annotation

Genes annotated directly: located in, IEA (15):
- ANP1 (Anp1p)
- APS1 (Aps1p)
- CAGL0B04697g
- CAGL0G08217g
- CAGL0H09746g
- CAGL0I03102g
- CAGL0I08833g
- CAGL0I09218g
- CAGL0I09746g
- CAGL0L12804g
- CAGL0L13200g
- FKS1 (1,3-beta-D-glucan synthase)
- KEX2 (kexin KEX2)
- MNN10 (alpha-1,6-mannosyltransferase)
- OCH1 (initiation-specific alpha-1,6-mannosyltransferase)

Further genes annotated to more specific terms (10):
CAGL0A03718g, CAGL0E03872g, CAGL0E05940g, CAGL0F02871g, CAGL0I08569g, CAGL0J04312g, CAGL0K01199g, CAGL0M05621g, IPC1, KRE2

GO term: Golgi apparatus
A membrane-bound cytoplasmic organelle of the endomembrane system that further processes the core oligosaccharides (e.g. N-glycans) added to proteins in the endoplasmic reticulum and packages them into membrane-bound vesicles. The Golgi apparatus operates at the intersection of the secretory, lysosomal, and endocytic pathways.
Identifier: GO:0005794
Synonyms: Golgi complex
Parent terms: is a intracellular membrane-bounded organelle; part of cytoplasm; part of endomembrane system
Child terms with annotated genes: Golgi membrane (7); cis-Golgi network (3); clathrin coat of trans-Golgi network vesicle (2); inositol phosphoceramide synthase complex (1); Golgi apparatus subcompartment (4)
